Signature: Leukemia_Stam09_150genes_Figure4
Species: Homo sapiens
Database: GeneSigDB
Description: Table S6. Probe set IDs and descriptions  gene names  log-fold changes  and p-values corresponding to Fig. 4 
Tissue: Leukemia
Study organism: Human
Platform: affy_U133Plus2
Source paper: PMID 20032505, TableS61

Genes (115):
- ABLIM1 (actin binding LIM protein 1)
- AC004696.1
- AC106722.1
- ACIN1 (apoptotic chromatin condensation inducer 1)
- AKAP12 (A-kinase anchoring protein 12)
- APOL2 (apolipoprotein L2)
- ARID1A (AT-rich interaction domain 1A)
- C11orf24 (chromosome 11 open reading frame 24)
- CALN1 (calneuron 1)
- CASP8 (caspase 8)
- CAVIN1 (caveolae associated protein 1)
- CCNA1 (cyclin A1)
- CD247 (CD247 molecule)
- CD3G (CD3 gamma subunit of T-cell receptor complex)
- CD44 (CD44 molecule (IN blood group))
- CD72 (CD72 molecule)
- CDC42SE2 (CDC42 small effector 2)
- CDK11A (cyclin dependent kinase 11A)
- CMTM3 (CKLF like MARVEL transmembrane domain containing 3)
- CMTM7 (CKLF like MARVEL transmembrane domain containing 7)
- CMTM8 (CKLF like MARVEL transmembrane domain containing 8)
- COBL (cordon-bleu WH2 repeat protein)
- CORO1C (coronin 1C)
- CPEB2 (cytoplasmic polyadenylation element binding protein 2)
- DAGLB (diacylglycerol lipase beta)
- DOCK9 (dedicator of cytokinesis 9)
- EFNA1 (ephrin A1)
- EHD1 (EH domain containing 1)
- ELFN2 (extracellular leucine rich repeat and fibronectin type III domain containing 2)
- ELK3 (ETS transcription factor ELK3)
- EMB (embigin)
- EXOC6 (exocyst complex component 6)
- FAM78A (family with sequence similarity 78 member A)
- FLT3 (fms related receptor tyrosine kinase 3)
- GFOD1 (Gfo/Idh/MocA-like oxidoreductase domain containing 1)
- GGT1 (gamma-glutamyltransferase 1)
- GNPDA1 (glucosamine-6-phosphate deaminase 1)
- GP1BB (glycoprotein Ib platelet subunit beta)
- GREM1 (gremlin 1, DAN family BMP antagonist)
- HDAC3 (histone deacetylase 3)
- HNRNPLL (heterogeneous nuclear ribonucleoprotein L like)
- HOXB2 (homeobox B2)
- ICAM3 (intercellular adhesion molecule 3)
- IER3 (immediate early response 3)
- IER5L (immediate early response 5 like)
- IGFBP7 (insulin like growth factor binding protein 7)
- KCNK12 (potassium two pore domain channel subfamily K member 12)
- KIR2DL1 (killer cell immunoglobulin like receptor, two Ig domains and long cytoplasmic tail 1)
- KIR3DL2 (killer cell immunoglobulin like receptor, three Ig domains and long cytoplasmic tail 2)
- KLRK1 (killer cell lectin like receptor K1)
- LAMP5 (lysosome associated membrane protein 5)
- LGALS1 (galectin 1)
- LRRC14B (leucine rich repeat containing 14B)
- LTB (lymphotoxin beta)
- LZTS2 (leucine zipper tumor suppressor 2)
- MBNL1 (muscleblind like splicing regulator 1)
- MEIS1 (Meis homeobox 1)
- MIR29B2 (microRNA 29b-2)
- MRPL33 (mitochondrial ribosomal protein L33)
- MYL4 (myosin light chain 4)
- MYLIP (myosin regulatory light chain interacting protein)
- MYO5C (myosin VC)
- NAV1 (neuron navigator 1)
- NEDD9 (neural precursor cell expressed, developmentally down-regulated 9)
- NFAT5 (nuclear factor of activated T cells 5)
- NRN1 (neuritin 1)
- NUDT7 (nudix hydrolase 7)
- NXF1 (nuclear RNA export factor 1)
- NYX (nyctalopin)
- P2RY14 (purinergic receptor P2Y14)
- PAN3 (poly(A) specific ribonuclease subunit PAN3)
- PDE4B (phosphodiesterase 4B)
- PLEKHF2 (pleckstrin homology and FYVE domain containing 2)
- PLPP1 (phospholipid phosphatase 1)
- POU4F1 (POU class 4 homeobox 1)
- PROM1 (prominin 1)
- PTP4A3 (protein tyrosine phosphatase 4A3)
- RAB2A (RAB2A, member RAS oncogene family)
- RASD1 (ras related dexamethasone induced 1)
- REPIN1 (replication initiator 1)
- REXO1 (RNA exonuclease 1 homolog)
- RFC5 (replication factor C subunit 5)
- RNASE6 (ribonuclease A family member 6)
- RYK (receptor like tyrosine kinase)
- S100A10 (S100 calcium binding protein A10)
- SAMHD1 (SAM and HD domain containing deoxynucleoside triphosphate triphosphohydrolase 1)
- SCD (stearoyl-CoA desaturase)
- SCPEP1 (serine carboxypeptidase 1)
- SERPINB1 (serpin family B member 1)
- SH2D1A (SH2 domain containing 1A)
- SH2D4B (SH2 domain containing 4B)
- SHANK3 (SH3 and multiple ankyrin repeat domains 3)
- SKIDA1 (SKI/DACH domain containing 1)
- SLC38A2 (solute carrier family 38 member 2)
- SNAI1 (snail family transcriptional repressor 1)
- SORBS1 (sorbin and SH3 domain containing 1)
- SP4 (Sp4 transcription factor)
- SPTAN1 (spectrin alpha, non-erythrocytic 1)
- SPTBN1 (spectrin beta, non-erythrocytic 1)
- SRSF7 (serine and arginine rich splicing factor 7)
- STK32B (serine/threonine kinase 32B)
- TAPBPL (TAP binding protein like)
- TCTN1 (tectonic family member 1)
- TMT1A (thiol methyltransferase 1A)
- TP53INP1 (tumor protein p53 inducible nuclear protein 1)
- TRBC2 (T cell receptor beta constant 2)
- TUSC1 (tumor suppressor candidate 1)
- UBL3 (ubiquitin like 3)
- UEVLD (UEV and lactate/malate dehyrogenase domains)
- VAT1L (vesicle amine transport 1 like)
- WDR38 (WD repeat domain 38)
- WSB2 (WD repeat and SOCS box containing 2)
- ZCCHC7 (zinc finger CCHC-type containing 7)
- ZNF667 (zinc finger protein 667)
- ZNF91 (zinc finger protein 91)
